Organism: Mus musculus
Source: DoRothEA, low-confidence levels D and E
Confidence scale: A (highest, curated) to E (lowest, predicted from motifs or co-expression)

Confidence E, positive mode of regulation (356):
Mtres1, Socs7, Krcc1, Cnep1r1, Xpo1, Nsd3, Cyb561d1, Adnp, Kmt5b, Trmt1l, Snx27, Nol8, Phf14, Bicral, Casp8ap2, Gabpa, Vcpip1, Mlh3, Chtf8, Mtnap1, Cmtr2, Pygo2, Arl10, Ints8, Tasor,
Zfp85, Smg7, Sos1, Zfp60, Obi1, Lnpep, Rbm45, Akap10, Csnk1g1, Atxn7l3b, Gemin6, Wdcp, Slf2, Tefm, Mtrfr, 3110040N11Rik, Snapc3, Togaram1, Zmym1, Tm9sf4, Zfp790, Ccdc142, Rbm12b2, Zfp691, Utp14a,
Pank2, Fkbp15, Vma12, Zkscan3, Klhl12, Zfp398, Med28, Sike1, Zfp558, Zbtb14, Zfp24, Tbccd1, Zfp82, Trim41, Phaf1, Zfp273, Nup62, Zfp759, Etaa1, Mrps14, Dcaf7, Mettl2, Cdc23, Gpr180, Btrc,
Zfp78, Rbm4b, Arid1a, Exosc3, Lmbrd2, Lzic, Zfp661, Dffa, Yipf4, Cdan1, Atm, Sbno1, Trmt10a, Fam217b, Ankrd46, Sass6, Zfp957, Zfp429, Gopc, Rbm4, Zbtb34, Zfp319, Tceanc, Ppp1r3d, Pura,
Herpud2, Zkscan4, Tnpo3, Dnajc16, Zfp62, Zkscan7, Hdhd2, Dcaf17, Zfp850, Tent4b, Eif2ak2, Lysmd1, Edrf1, Pphln1, Ncoa5, Taf4, Trim65, Jrkl, Kdm4a, Rae1, Zfp526, Msl2, Ubqln2, 3110001I22Rik, Gtf2e1,
Drosha, Trim32, Hp1bp3, Slc30a6, Pogk, Fbh1, Dctn5, Usp28, Mga, Primpol, Vps50, Crkl, Klhl28, Mphosph8, Slc35d1, Suco, Fitm2, Lig4, Zfp58, Zfp647, Zfp748, Zfp458, Ankrd49, Tmem170, Rnf34,
Rpap2, Pdcd7, Skp2, Mterf1b, Papola, 1110059E24Rik, Zcchc9, Zfp708, Zfp729b, Dnajc9, Zfp607a, Zscan22, Nek4, Pip4k2b, Ptcd2, Smarcad1, Rbm12b1, Pabir1, Wdr89, Zfp780b, Nhlrc2, Sp1, Heatr6, Crnkl1, Ccdc127,
Pcmtd2, Rsbn1l, Fut10, Zfp87, Wipf2, Ppid, Rnasel, Zfp874a, Aasdh, Med20, Pigc, Jrk, Kansl1, Tmem68, Zfp456, Tardbp, Zfp14, Bcdin3d, Rfx1, Exd2, Tmem79, Zfp874b, Tirap, Cpox, Rnf214,
Eif4enif1, Ppp1r21, Rbbp5, Timm21, Ptgr3, Rsf1, Gle1, Pum2, Ercc4, Utp14b, Zfp455, Slc38a9, Zfp329, Zswim3, Zfp607b, Zfp112, Acvr2b, Zbtb1, Trim23, Med17, Lrif1, Ferry3, Bbs10, Zfp605, Kbtbd7,
Krit1, Anapc4, Zfp174, Zfp626, Zfp64, Ccdc93, Inip, Rbm48, Mettl13, Tcf20, C87436, Rsl1, Rprd2, Kbtbd6, Zfy2, Zfp59, Supt20, Zfp383, Zfp646, Numb, Wdr5b, Zscan29, Men1, Ap4m1, C2cd3,
Zfp830, Cdk13, Trim68, Acot13, Ankib1, Mrpl35, Actl6a, Dyrk2, Cep89, Zfy1, Ap4e1, Mrfap1, BC031181, Ttc5, Dffb, Tceanc2, Golph3l, Zfp712, Zfp180, Zbtb26, Mterf1a, Senp8, Polh, Zscan12, Pex12,
Zfp202, Zfp322a, Sugt1, Zfp69, Mto1, Gtf3c3, Rpap1, Gin1, Zc3h10, Zfp459, Pwwp2a, Tfcp2, Fancf, Asb7, Mblac2, Kctd21, Slc7a6os, Cyp20a1, Jade2, Gpatch11, Zfp260, Bhlhb9, Setd4, Prmt2, Rbl1,
Fbxo45, Cep19, Vps26b, AW549877, Zmym4, Zbtb6, Thap1, Lats1, Vps35, Ubn2, Zfp72, Pigm, Zbtb41, Zfp3, Fsaf1, Nfxl1, Zfp729a, Ctcf, Ap3m1, Smg1, 2310057M21Rik, Mrpl50, Amer1, Zkscan5, Tti1,
Rnf20, Eya3, AI597479, Zfp786, Zfp354a, Tubgcp4, Ttc9c, Zfp30, Rpp38, Trip11, Ankrd27, Zfp493, Cep104, Cep97, Mettl18, Zswim1, Dpy19l4, Zfp879, Parg, Ice2, Gpr108, Cggbp1, Dcaf10, Prr14l, Cept1,
Casp6, Zfp397, Nvl, Klhl9, Papolg, Snrnp48

Transcription factor: Zfp623 (zinc finger protein 623)
